Organism: Homo sapiens
Source: ChEA3 tissue library, lung
Content: genes co-expressed with the factor in samples of this tissue

Co-expressed genes (300):
BAZ2B, MBD5, REL, KMT2C, ZBTB37, VPS13B, SHPRH, REV3L, CHD9, ZC3H6, FER, CFLAR, ALPK1, AGO3, JMJD1C, CCDC144BP, HELZ, SZT2, RP11-848G14.5, AKAP9, HIVEP1, LCOR, USP15, ZNF280D, ATAD2B,
SETD2, DDHD1, ADAM32, INTU, ZNF292, USF3, TUT4, SPG11, BLTP1, TIGD1, UBN2, SNX29, ZEB2, DMD, BPTF, NOPCHAP1, ZNF621, FGD4, CCSER1, ZNF124, BRWD1, HELB, RP11-453N18.1, PLEKHM3, WDR7,
ZNF91, FBXO15, ASH1L, TBCK, BRD10, HYDIN2, XRN1, KANSL1L, CEP350, DOP1A, N4BP2L2, SDCCAG8, ZNF429, RC3H1, ODF2L, CHD2, RABGAP1L, WDFY3, HLA-DQA1, NCOA1, RP11-1023L17.1, PDE4DIP, ERVW-1, HOOK3, LRIG2,
RP11-484L7.2, ABAT, CLN5, B4GALNT2, MDM4, SPATA6L, RP11-274B21.1, USP33, TTC39B, UTRN, ARID1B, FRK, ZNF37BP, SOD2, RP11-9J18.1, ZNF678, MYCBP2, SPTLC3, RP11-1023L17.2, PLXDC2, FRYL, TTC34, TEX9, ELF2, MCTP2,
SFT2D2, CLASP2, KIAA0825, FAM228B, PHC3, CYB5R4, RYR2, SCAF11, USP6NL, DMXL1, TSHZ2, CCDC30, PLEKHA5, HERC1, ABCA6, PGBD2, TEX35, FBXL4, LYST, NPIPB4, FSIP2, SLC60A2, CYP46A1, ATP9B, TOGARAM1,
GRK3, NCOA2, PEAK1, ZNF493, SMAD2, NBPF19, ALG10B, MPV17L, NFX1, ASPA, RPAP2, FAM241A, BRAF, NRDE2, SMG1P1, GSTM2, ZNF471, DGKH, TPTEP1, PPIP5K2, ARHGEF9, SLMAP, KIAA1328, RGPD5, DISC1,
CFAP69, FBXL20, CNTRL, NAIP, ZNF451, PHIP, APOL4, ZNF506, TNRC6B, ELMO1, ZSCAN30, ANKRD12, LRBA, TTC6, N4BP2, ZNF224, SECISBP2, CCDC169, TTC7B, XAF1, ARHGAP28, ITPR2, SETX, CACNB4, ZFYVE16,
ACOT11, NBPF9, UBR2, CSPG4P12, CCDC144A, KDM7A, CCDC171, ATXN1, SETMAR, ZNF562, ANKRD36, NAPG, SYNE1, MORC3, PUS7L, MIPOL1, KPNA5, STK3, VPS8, SSBP2, ZNF445, TRAPPC3L, CAPS2, CASP10, SCAPER,
KCNB1, ABCC9, TUT7, ZNF407, JAK2, GUCY1A1, NOTCH2NLA, NBEAL1, KLF8, ZC3H11D, ZNF264, TULP4, LPP, ZDHHC15, ATXN3, MALRD1, ADAMTSL3, MTRFR, GANC, OPHN1, NEDD4, MAST4, CCDC186, ACSM2A, BMP2K,
S100PBP, HYCC2, ADGRE2, BCAS3, VPS13D, DYNAP, CCDC122, GTF2IP20, ZNF529, DENND4A, INO80D, TPH2, ASTN2, POLR2J3, CEP162, SULT1B1, GCC2, MTRNR2L11, ZNF441, PARP14, SLC1A2, NXNL2, AAK1, MAB21L3, ZNF708,
ANKRD36BP2, TBC1D32, DEPDC5, ATM, PIK3C3, TTN, CCDC125, AP002962.1, C2CD3, ZNF736, CH17-472G23.4, LCLAT1, STK33, C4BPB, RP11-47I22.4, MYLK3, EP300, GOLGA8N, TMEM212, GDAP2, RP11-749H20.3, WDPCP, DIAPH2, TRIP11, DMAC2L,
MCM9, CPLANE1, APOL6, SPDYE16, SGK3, EFCAB6, ZBED6, PARP15, ZNF780A, PHF3, CYP3A5, RPS6KA5, KANSL1, C8orf34, TRIM38, RILPL2, SETBP1, HLA-L, GPATCH2L, CHP2, MARCHF1, ANGEL2, ATRX, SERPINA10, SPEF2

Transcription factor: TET2 (tet methylcytosine dioxygenase 2)
